Organism: Homo sapiens
Source: Enrichr library Cancer Cell Line Encyclopedia
Set type: genes highly expressed in a cancer cell line relative to other lines
Resource: https://portals.broadinstitute.org/ccle/home

Genes (415):
MARCHF1, SEPTIN1, MARCHF8, MARCHF9, ABCA6, ABI3, ACAP1, ACRBP, ACY3, ADORA2A, ADPRHL1, AFF2, AGAP2, AICDA, AKAIN1, ALOX5, ALOX5AP, ANGPTL6, ANKLE1, ANKRD13A, ANKRD44, ARHGAP25, ARHGAP33, ARHGEF37, ARHGEF7,
ASB2, ATP4A, BACH2, BANK1, BCAS4, BCL6, BEND4, BEST4, BFSP2, BLK, BPESC1, BTBD2, BTK, C15orf62, C19orf44, C2orf81, C9orf57, CAB39L, CAMP, CAPN14, CARD11, CARMIL2, CCDC141, CCDC69, CCDC78,
CCDC85A, CCM2, CCT8L2, CD180, CD19, CD22, CD27, CD37, CD48, CD52, CD72, CD74, CD79A, CD79B, CD86, CERS4, CFAP299, CHI3L2, CHMP7, CLDN23, CLEC4A, CLVS1, CNR1, CNR2, COL19A1,
COL4A3, CPNE5, CRHBP, CRIP3, CSNK1G2, CSNK2A2, CSRNP3, CXCR5, CYB561A3, CYBB, CYP39A1, CYTH4, DAPL1, DDN, DENND1C, DENND6B, DEPDC5, DLG2, DNAI1, DNASE1, DOK3, DPEP2, DRC10, DTX1, DUS2,
DYM, EEPD1, EFCAB12, ELL3, EML6, ENPP3, ESPNL, ESR2, EYA2, EYA3, FAM53B, FAM99B, FBXL14, FBXO10, FCGR2B, FCRL1, FCRL2, FCRL3, FCRLA, FGD2, FGR, FLJ35390, FMO1, FOLR2, FXYD1,
GATD3, GCSAM, GDPD5, GEMIN7, GGA2, GM2A, GMIP, GNB3, GNG7, GPER1, GPR18, GPR82, GPT, GRAP, GRK6, GTF2E2, GUCD1, H1-5, H2AC16, H2AC4, H2BC14, H3C1, H3C11, H3C2, H3C8,
H4C13, H4C2, HCG27, HCRTR1, HEMGN, HLA-DOA, HLA-DOB, HLA-DPB1, HLA-DQA1, HMCES, HSH2D, HTR3A, IFNLR1, IGBP1, IGKC, IGKV1D-8, IGLV7-43, INPP5B, INPP5J, IRAG2, IRF8, ITGAL, ITGB7, IZUMO4, JAML,
JCHAIN, KATNAL2, KBTBD8, KCNIP2, KCNK12, KCNMB2, KCNN3, KDM4B, KLHL6, KLRG1, KRTAP2-4, KRTAP9-3, LAMTOR4, LCK, LETMD1, LILRB1, LIMD2, LIMK1, LIMS2, LINC00324, LINC00427, LINC00487, LINC02909, LINC03040, LMNTD2,
LOC100128164, LOC100129034, LOC100129250, LOC100131316, LOC100133039, LOC100288432, LOC100505564, LOC100505622, LOC100505639, LOC100505681, LOC100505905, LOC100506258, LOC100506379, LOC100506762, LOC100507006, LOC100507008, LOC100507228, LOC100507266, LOC100507330, LOC100507466, LOC100507480, LOC100507616, LOC100652917, LOC148696, LOC150568,
LOC155060, LOC201617, LOC283483, LOC283693, LOC285847, LOC286149, LOC440104, LOC730227, LOC732275, LRRC32, LSP1, LY86, LY9, MADCAM1, MAP3K7CL, MAP4K1, MAP4K2, MAPK10, MAPK8IP3, MAST3, MED26, METAP2, MGC15705, MIR210HG, MIXL1,
MKNK2, MOB3A, MPEG1, MRO, MS4A1, MYO3B, MYO9A, MYO9B, MYRFL, N4BP3, NAPSB, NDUFS7, NEIL1, NFATC1, NIBAN3, NINJ2, NLRC3, NLRC4, NLRP4, NSG1, NXPH4, OGG1, OR11A1, OVOL3, P2RX1,
P2RY12, P2RY8, PALD1, PARN, PDE4A, PDZRN4, PEBP4, PIK3CG, PIK3IP1, PKHD1L1, PLA2G6, PLD4, PNOC, POU2AF1, POU2F2, PPM1M, PPP1R12C, PPP1R16B, PPP2R3B, PRDM10, PRDM10-DT, PRDM15, PRKAG3, PSMA8, PTAFR,
PTCH1, PTK2B, PTPN18, PTPRCAP, PVRIG, PWRN2, PXDNL, R3HDM4, RASAL1, RASAL3, RASGRP3, RBM38, REL, RGS13, RGS18, RGS9, RHOBTB2, RIPOR2, RNGTT, RUBCN, S100Z, S1PR2, SERPINA9, SERPINB9P1, SH2B2,
SHANK1, SHISAL2A, SHLD1, SIGLEC10, SIRT6, SIT1, SLAMF6, SLC15A3, SLC25A27, SLC25A42, SLC2A5, SLC30A3, SLC6A16, SLX4, SMARCB1, SNAI3, SNAI3-AS1, SNHG29, SNX22, SNX29, SOBP, SOCS1, SPATA12, SPI1, SPIB,
STAC3, STAP1, STAT5B, SUFU, SUSD3, SYVN1, TAGAP, TBC1D1, TBC1D10B, TBC1D10C, TBC1D22A, TBCC, TBKBP1, TCF3, TCL1A, TCL6, TESPA1, TFEB, TICAM1, TLR10, TLR9, TMEM272, TMEM86B, TNFRSF13C, TNFRSF17,
TNFSF8, TNK2, TNKS, TNNI1, TOX, TRABD, TRANK1, TRAV36DV7, TRIM9, TSC22D4, TTC21A, UBAC2-AS1, UBE2N, UBE2O, UBE2R2, UMODL1, USP2, USP30, VAMP1, VMA22, VNN2, VPREB3, WAS, WDFY4, WDR27,
WDTC1, XK, ZBTB14, ZC3H12D, ZFAND4, ZNF106, ZNF296, ZNF318, ZNF395, ZNF581, ZNF589, ZNF628, ZNF763, ZNF831, ZPBP2

Set: SUDHL4 HAEMATOPOIETIC AND LYMPHOID TISSUE
